GO term: cell surface receptor signaling pathway
Species: Xenopus laevis
Database: Gene Ontology annotations
Description: The series of molecular signals initiated by an extracellular ligand binding to a receptor located on the cell surface. The pathway ends with regulation of a downstream cellular process, e.g. transcription.
Identifier: GO:0007166
Synonyms: cell surface receptor linked signal transduction; cell surface receptor linked signaling pathway; cell surface receptor linked signalling pathway
Parent terms: is a signal transduction
Child terms with annotated genes: immune response-regulating cell surface receptor signaling pathway (7); enzyme-linked receptor protein signaling pathway (185); glutamate receptor signaling pathway (12); Notch signaling pathway (41); smoothened signaling pathway (12); integrin-mediated signaling pathway (9); Toll signaling pathway (2); Wnt signaling pathway (102); cytokine-mediated signaling pathway (27); CD40 signaling pathway (3); Roundabout signaling pathway (2); purinergic nucleotide receptor signaling pathway (9); netrin-activated signaling pathway (4); reelin-mediated signaling pathway (1); collagen-activated signaling pathway (2); neurotrophin signaling pathway (2); cell surface receptor signaling pathway involved in heart development (1); semaphorin-plexin signaling pathway (16); extrinsic apoptotic signaling pathway (5); cell surface receptor signaling pathway via STAT (16); Norrin signaling pathway (2)
Aspect: biological process
Further genes annotated only to more specific terms: 410
Evidence codes: IEA electronic annotation; IGI genetic interaction

Genes annotated directly (1):
- cer1.S (cerberus 1, DAN family BMP antagonist S homeolog): acts upstream of or within, IGI with nodal1.L PMID:12952900

Genes annotated directly: acts upstream of or within, IEA (90):
- fcrg.S (FcRgamma subunit S homeolog)
- cblc.S (Cbl proto-oncogene C S homeolog)
- fzd1.S (frizzled class receptor 1 S homeolog)
- fzd8.L (frizzled class receptor 8 L homeolog)
- crhr2.S (corticotropin releasing hormone receptor 2 S homeolog)
- fzd10.L (frizzled class receptor 10 L homeolog)
- smo.S (smoothened, frizzled class receptor S homeolog)
- cd247.S (CD247 molecule S homeolog)
- stat5b.S (signal transducer and activator of transcription 5B S homeolog)
- gpr155.S (G protein-coupled receptor 155 S homeolog)
- gria4.L (glutamate receptor, ionotropic, AMPA 4 L homeolog)
- calcr.L (calcitonin receptor L homeolog)
- map2k4.L (mitogen-activated protein kinase kinase 4 L homeolog)
- crhr1.2.L (corticotropin releasing hormone receptor 1, gene 2 L homeolog)
- fzd7.S (frizzled class receptor 7 S homeolog)
- glp2r.L (glucagon-like peptide 2 receptor L homeolog)
- adgrg1.L (adhesion G protein-coupled receptor G1 L homeolog)
- calcr.S (calcitonin receptor S homeolog)
- smo.L (smoothened, frizzled class receptor L homeolog)
- adgrf1.S (adhesion G protein-coupled receptor F1 S homeolog)
- plxna2.S (plexin A2 S homeolog)
- fzd2.S (frizzled class receptor 2 S homeolog)
- cd3g.S (CD3g molecule S homeolog)
- spg21.L (SPG21, maspardin L homeolog)
- fzd4.S (frizzled class receptor 4 S homeolog)
- crhr1.2.S (corticotropin releasing hormone receptor 1, gene 2 S homeolog)
- cblb.S (Cbl proto-oncogene B, E3 ubiquitin protein ligase S homeolog)
- gipr.L (gastric inhibitory polypeptide receptor L homeolog)
- fzd9.S (frizzled class receptor 9 S homeolog)
- adgrl1.L (adhesion G protein-coupled receptor L1 L homeolog)
- adgra3.S (adhesion G protein-coupled receptor A3 S homeolog)
- fzd5.S (frizzled class receptor 5 S homeolog)
- ntrk2.S (neurotrophic receptor tyrosine kinase 2 S homeolog)
- ntrk1.L (neurotrophic receptor tyrosine kinase 1 L homeolog)
- gria2.L (glutamate receptor, ionotropic, AMPA 2 L homeolog)
- notch3.L (notch 3 L homeolog)
- appl2.L (adaptor protein, phosphotyrosine interacting with PH domain and leucine zipper 2 L homeolog)
- gcgr.L (glucagon receptor L homeolog)
- gpr157.L (G protein-coupled receptor 157 L homeolog)
- fzd6.L (frizzled class receptor 6 L homeolog)
- fzd3.L (frizzled class receptor 3 L homeolog)
- vipr1.L (vasoactive intestinal peptide receptor 1 L homeolog)
- gria3.L (glutamate receptor, ionotropic, AMPA 3 L homeolog)
- crhr1.S (corticotropin releasing hormone receptor 1, gene 1 S homeolog)
- cblb.L (Cbl proto-oncogene B, E3 ubiquitin protein ligase L homeolog)
- plxna4.S (plexin A4 S homeolog)
- ntrk2.L (neurotrophic receptor tyrosine kinase 2 L homeolog)
- calcrl.L (calcitonin receptor like receptor L homeolog)
- adgrb2.L (adhesion G protein-coupled receptor B2 L homeolog)
- cbl.S (Cbl proto-oncogene, E3 ubiquitin protein ligase S homeolog)
- mlkl.L (mixed lineage kinase domain-like L homeolog)
- spg21.S (SPG21, maspardin S homeolog)
- stat6.S (signal transducer and activator of transcription 6 S homeolog)
- gria1.L (glutamate receptor, ionotropic, AMPA 1 L homeolog)
- plxna4.L (plexin A4 L homeolog)
- cbl.L (Cbl proto-oncogene, E3 ubiquitin protein ligase L homeolog)
- adgrf1.L (adhesion G protein-coupled receptor F1 L homeolog)
- adgrl2.S (adhesion G protein-coupled receptor L2 S homeolog)
- sctr.L (secretin receptor L homeolog)
- itgb2.L (integrin subunit beta 2 L homeolog)
- celsr2.L (cadherin EGF LAG seven-pass G-type receptor 2 L homeolog)
- plxna2.L (plexin A2 L homeolog)
- adcyap1r1.S (adenylate cyclase activating polypeptide 1 (pituitary) receptor type I S homeolog)
- adgra2.L (adhesion G protein-coupled receptor A2 L homeolog)
- gria1.S (glutamate receptor, ionotropic, AMPA 1 S homeolog)
- adgra2.S (adhesion G protein-coupled receptor A2 S homeolog)
- fzd3.S (frizzled class receptor 3 S homeolog)
- fzd1.L (frizzled class receptor 1 L homeolog)
- pth1r.S (parathyroid hormone 1 receptor S homeolog)
- adgra3.L (adhesion G protein-coupled receptor A3 L homeolog)
- gpr143.L (G protein-coupled receptor 143 L homeolog)
- cd247.L (CD247 molecule L homeolog)
- fzd8.S (frizzled class receptor 8 S homeolog)
- fzd7.L (frizzled class receptor 7 L homeolog)
- fzd5.L (frizzled class receptor 5 L homeolog)
- fzd6.S (frizzled class receptor 6 S homeolog)
- fcrg.L (FcRgamma subunit L homeolog)
- celsr3.S (cadherin EGF LAG seven-pass G-type receptor 3 S homeolog)
- fzd2.L (frizzled class receptor 2 L homeolog)
- itgb8.L (integrin subunit beta 8 L homeolog)
- fzd9.L (frizzled class receptor 9 L homeolog)
- adgrl4.L (adhesion G protein-coupled receptor L4 L homeolog)
- celsr1.S (cadherin EGF LAG seven-pass G-type receptor 1 S homeolog)
- pth2r.S (parathyroid hormone 2 receptor S homeolog)
- adgrl2.L (adhesion G protein-coupled receptor L2 L homeolog)
- plxna3.L (plexin A3 L homeolog)
- adgrl4.S (adhesion G protein-coupled receptor L4 S homeolog)
- fzd10.S (frizzled class receptor 10 S homeolog)
- vipr1.S (vasoactive intestinal peptide receptor 1 S homeolog)
- crhr2.L (corticotropin releasing hormone receptor 2 L homeolog)
